Organism: Rattus norvegicus
Source: Gene Ontology annotations
Aspect: biological process
Evidence codes: ISO sequence orthology

Genes annotated directly (1):
- Prox1 (prospero homeobox 1): acts upstream of or within, ISO

GO term: branching involved in pancreas morphogenesis
The process in which the branches of the pancreas are generated and organized.
Identifier: GO:0061114
Parent terms: is a morphogenesis of a branching epithelium; part of pancreas morphogenesis
